Organism: Homo sapiens
Source: Harmonizome dataset JASPAR Predicted Human Transcription Factor Targets 2025
Set type: transcription factor
Association: target gene-transcription factor associations predicted using known transcription factor binding site motifs
Measurement: association by computational motif search

Genes (2500):
H4C15, SLC39A13-AS1, HEBP1, ENOSF1, GSDMA, RNF213, SASH3, DCAF12L1, COLEC11, AKAP17A, GAREM2, GDNF, CT45A8, TPGS1, DCAF12L2, H3C7, SLC30A1, EEIG1, IL1RN, EEF2, ADNP, PCDH10, RIMS4, ALG5, SFPQ,
PCDHB16, GTF2IRD2B, ZHX3, BACE1, POU2F1, DGKK, TTF2, H3C13, SUMO2, PDLIM1, ANKHD1, LMNB2, PSMD2, H2BC4, H2AC11, PPP1CA, MROH1, ZNF547, ASF1B, SEC14L2, SBSN, NOTCH2NLB, PRR20E, FNTA, ZNF212,
RPL13A, ERBB3, VPS37C, COX20, KDM2A, CT45A10, PTBP1, PPP5C, PRKACG, EIF1AX, RAB8A, COX6A1, KDELR2, DYRK1B, SCO2, LNX1, EPHX3, HOXD4, CDK2AP1, AP1M2, SULT4A1, CPSF4L, ADRA2B, SPIRE1, CSTB,
ARFGEF1, FXYD7, MIPEP, TAF4, ANKHD1-EIF4EBP3, PKMYT1, CNOT6, DNER, PFN1, TPRG1L, KCNK9, GRID1, LRP5, MTMR10, PARP12, MESP1, GNA13, PTPN12, DNAJC5, ZFP41, ZNF367, MLXIPL, MAP3K21, KRTAP29-1, F8A3,
FZD8, SPPL2A, VEGFC, PRKCQ, SAE1, TBC1D17, VAMP2, ILF3, ASH1L, MSTO1, SPAM1, CT45A7, PPP2R3B, BSCL2, TVP23C-CDRT4, SLC25A6, BOLA2B, CDNF, ZNF606, DDX17, RPS17, ARHGAP17, IDNK, SPPL3, SF1,
MIA3, NHLRC1, NOTCH3, DHRS4, LAMC3, ASTN2, CHD6, BTG1, BRD9, TRIP13, RNASEH2C, RTL6, MAP2K7, KIAA1328, AGPAT3, ZFR, FAM174C, SLC37A2, PDF, TMEM208, CACNG8, ABHD1, KIF13B, STK39, PSMA7,
NKX2-4, SPMAP1, GALT, MAPK9, TRIM11, TNS2, SLC25A23, RPP25, MTRES1, SMIM32, ZNHIT1, LONP1, CEP95, GAPVD1, TPM2, CDC25B, CENPB, REPS2, TBP, CXXC1, RNF228, PRPF3, SNX25, FOXI3, CHCHD10,
MMP11, TMEM158, TWSG1, SOS1, DUSP12, MIER1, DNAI4, IQGAP1, PPP1R15A, WDR45B, DDX59, YJEFN3, MMAB, CDH23, SPTLC1, PSMG2, RTL8B, CERS1, TSSK6, CRTAC1, PRRT1B, CCDC74B, KCNH8, ANKRD27, DSEL,
RPRML, CYP24A1, PLCXD1, PPA2, CLDN1, CLDN16, MAPK8IP3, SWAP70, WT1, CEBPA, PJA2, INAFM2, CDCA8, HOXB2, MEMO1, DAZ1, TUFM, SH2B1, LONRF1, VEZF1, SHISA8, MCM7, GNS, TBC1D30, GATA5,
SESTD1, SLC2A6, DHX34, CDK9, RBPMS2, USP27X, UBQLN1, H2AX, DST, BEND6, TCTA, BUD13, TRPM2, CAPZB, TACC3, WDR1, SNX33, SLC6A20, SHOX, NXN, DOCK7, FBRS, USP46, CEND1, PRPF38B,
SPANXA2, SLC7A1, RANBP9, KIF12, BRMS1L, INPP5E, PINX1, MTSS2, BMP2K, CERS6, HOMER1, KCNK7, KHDRBS3, OR13J1, RNASEH1, CAMTA1, FBXO2, CATSPER1, LTB4R, CIDEB, FTHL17, PPM1G, CEBPD, CPSF7, SDHAF2,
DUSP3, SRMS, RAB11FIP4, ANO10, RPS11, CTHRC1, ZNF688, SLC25A37, CCDC107, FLII, TAF5, MRPS34, EIF4E3, NSF, POLR2L, MPC1L, ADAMTS16, E2F4, SNX5, TACR2, TESMIN, LRRIQ4, PICALM, FEM1C, H2AC21,
CAMK2N2, PCBD2, GSK3B, SLC25A1, TPGS2, COPS8, NNAT, FXYD6-FXYD2, KEAP1, ACOT7, CITED4, SLC25A29, FOXD4, SYP, VAX2, RASA2, CFAP410, ADRA1D, ZMYM2, H1-10, CRAT, MANF, CLIC1, ANKRD37, DGCR2,
TCEA2, IRAK1, NEXN, CUX1, ZNF256, B4GALT1, ZXDB, MED25, NEFL, NEK9, ADPRS, PIAS4, PRKD2, MRPL40, USP32, RNF141, MICALL1, RAB24, PCNX1, FUOM, CS, MTCL3, FBXO22, NSMCE4A, PFN2,
MAP7, ODAD1, TMEM250, ZBTB24, ENOPH1, HNRNPDL, ACTR1A, MFHAS1, NCBP2, NCBP2AS2, TMEM116, ATMIN, GFRA4, DOLPP1, ZNF621, LHX9, NOP53, FAM246C, STAB1, COTL1, HSPA14, MSANTD7, RNASEH2A, PKDREJ, AKIRIN2,
BYSL, HBQ1, ATP6V0A1, TTC31, RPUSD1, PGRMC1, ULK4, CEP112, GGTLC1, KCNA3, KIAA1191, LNPEP, FLYWCH2, UGT1A1, LILRA6, GTF2H3, EIF2B1, HOXB4, PANK1, GPR176, FAM168A, WBP1L, DHODH, CATSPERD, MTCH1,
STAC2, SLC35F5, ACTL6B, CNIH1, INTS10, MAP4K1, LRIG1, SEC23IP, SEC14L5, EMC6, TAX1BP3, BICC1, ZNF57, FOXO6, CLBA1, SH2D7, CEP72, MRPL20, AKR7A2, SLC66A1, MEIS2, ODAD3, GNAI2, TRAK1, FAM78B,
ZNF492, URB1, TMEM163, SYCP2, RALGAPB, IQSEC1, NPIPA2, TMCC3, EIF2B3, KLRG2, RBM48, RIBC2, SMC1B, RORA, NLRP3, PANX2, POLR2I, REV1, ING1, C1QTNF12, AKR7L, PLPPR3, TMEM263, SMIM10L1, CCDC116,
PTGES3, OR3A2, POC1B-GALNT4, AMOT, SLC38A1, MMP28, CLYBL, GDPD3, LARP6, KCNC4, CNNM4, MCL1, SIL1, HOMER2, DENND4B, IHH, GALNT10, OXCT2, TIAM1, RPP14, HTD2, GLI2, FAM246B, RRAS2, CNOT7,
SPNS1, SKOR2, CILP2, SENP3, ELAVL1, KIF9, PIK3R2, TMBIM6, FMNL3, FAM120C, POMC, DOCK9, SH3GLB2, UBE2K, THAP8, FOXD1, GSG1L, LSM14B, GRHL1, RAB6A, TBC1D24, HOXA13, SPOPL, H2BC1, H2AC1,
PXDN, SERPINE2, BORCS6, ACTR1B, SEPTIN11, WWC3, RALGPS2, INAFM1, PSMB1, KIAA1671, NAA38, AIRIM, TSNARE1, ZIC5, KDM4B, HSF5, DPH2, CENPV, ADAM19, TMEM43, PPP1R14A, GNAZ, NEXMIF, TGFA, RNF103,
MCRIP1, NFYA, BCDIN3D, UBE2J2, CKLF, TK2, CKLF-CMTM1, FA2H, FBXO11, HES4, DUSP2, FANCF, TMEM129, SFRP5, FOXC1, CCDC51, PRDM6, SLC33A2, ZFY, GPR135, CRHR1, CD302, MYLIP, ARMC7, DLX2,
SORCS1, MT1M, TMEM98, C8G, FBXW5, MINDY4, WWC2, CALHM2, PIGZ, ALG12, NWD2, LGALS7B, NOL7, TMEM60, IRF8, SMIM29, KDSR, P4HA1, KAT6A, RAB6D, EEF2KMT, HES5, OLFML2B, CACUL1, TGFB1,
ALDOB, NUDT16L1, KIAA2013, PATZ1, KCNK12, CYP4F22, OSER1, HCFC1R1, SLC39A4, PHGDH, SYT2, THEM6, NFYB, LENG9, PPP3CA, CSNK1G2, TDRD7, WDR75, GALNT12, LMBR1, CARD19, ZNF296, MED29, ATL3, TMEM259,
KRT17, GPR146, RHEB, NOVA2, DNAJC11, KAT2B, INSR, CDKN3, MLLT6, NBPF10, RGCC, CYB5R1, SLC49A3, RGS11, SP3, FAM228B, RGS9BP, FAM221B, HS1BP3, EPN1, PRMT2, TPM1, TMEM203, NDOR1, AFF4,
FOXF1, MYO1E, ATAD2B, MFAP1, PRR12, CLDN3, SCYL3, REV3L, PPAN-P2RY11, SCNN1G, FAM86B2, FAM86B1, RPL15, RGMA, CEP295, NUDT19, RGS16, TTYH3, SLTM, SLC8B1, CTNND1, BTBD18, GSKIP, ATG2B, UBXN7,
KRTAP20-1, PRKCA, DAZ3, VPS26C, TSPY10, PROB1, PTGIS, MADCAM1, KLHL17, USP25, LEPROT, WDR53, PABPN1, PRDM15, CFAP99, PTGR3, FAM174B, RBMY1D, E2F1, CCDC92, TBPL2, UBE2Z, INO80, TMEM222, ALDH1L2,
ASPA, EXOSC4, FTH1, SLC7A7, MRPL52, RPS3A, MPV17L2, KBTBD6, EIF3CL, DAGLB, GMFB, MORC3, PPP1R8, COMP, CCDC28A, RBM43, KCNN3, WDR35, FAM193B, PDZD2, MAN1B1, PNPLA6, MRPS35, RAD23A, CEBPG,
CFAP298, CFAP298-TCP10L, FHOD1, PDCD2L, PLA2G15, PAX6, BCL11B, SIGIRR, XPR1, RPS15A, TSR3, GNPTG, TMEM185A, HDAC11, MBLAC1, EVI5L, MYO5A, BOLA1, TRAIP, PTPMT1, NLRP4, PLTP, SMARCD1, DNAJB8, SPAG7,
BUD23, WDR82, BOD1, SRRM4, RPP40, HSPA9, TPRA1, KMT5B, CIPC, PGAM4, PRR14, H1-0, ERLEC1, PTGES3L-AARSD1, RUNDC1, MAU2, GUCY1A2, TXNL1, DMWD, HP1BP3, ZNF280D, COG1, LKAAEAR1, DNAAF5, SPIN4,
AMIGO3, CPXM1, DPH1, MED13L, APRT, PRODH, GALNS, SIRT1, RAB11FIP2, SGSH, USP15, UBA52, TXN2, NDUFB1, TTC9B, SOX18, TENT4A, CREG1, CCDC71L, ZNF764, CDC25A, BCL7B, UBL4A, ZNF318, FIBCD1,
GOSR1, CLCN6, MTHFR, TEX9, NR0B2, PHF19, KASH5, KIF22, NUP153, SREBF2, CTDNEP1, ARMCX4, PRELID1, ALYREF, AZIN2, AK2, GATAD2B, SEMA4D, USP6NL, NPIPA8, RBX1, PRRX1, SPPL2B, LSM7, RPL17-C18orf32,
ATRIP, TM2D3, SLC22A31, ABL1, TSPAN10, TUBB2A, DHX8, MLLT3, GSTT2B, KSR1, TCF24, KIF5B, SLC35G5, JMJD7, JMJD7-PLA2G4B, PRR3, WDR90, ACTN4, SCGB1A1, DEGS2, MORC1, POC1A, B9D1, EGLN1, PDE6A,
HSF1, ATP9B, BOP1, NAA11, NUP88, RIN1, AARD, FOXE3, APOOL, WNT10A, WBP1, DOCK5, OXLD1, CCDC137, DCTN2, RPL11, AARS2, OR9Q2, FARS2, RNF114, TSPAN33, CSMD1, AGFG2, SLC1A5, SFR1,
CEP192, MZT2A, SMC1A, CCDC174, ASMTL, SS18L1, KLC3, TEKTL1, ZNF75D, ZNF449, PCYT2, SMKR1, TMEM179B, GTPBP6, TMEM214, VCP, MROH8, VPS9D1, TAFA5, CARHSP1, CCDC142, TMEM44, RBMX, SARAF, LAPTM4B,
ZNF487, POLR2J3, GINM1, BNIP3, TRIM25, GLO1, ZNF346, UIMC1, TPSB2, BMPR1A, UBTF, TRMT11, ARPIN-AP3S2, SIGMAR1, RPTOR, LTBP3, YARS1, FAM25G, ACSM5, CTSF, SF3B5, PRKAA1, CPSF1, PSMA8, POLD2,
IWS1, GTF3C2, CFAP276, LRP11, LRFN3, SRSF2, SSBP2, TMCO1, SMARCE1, SCGB3A1, TEAD4, NAP1L3, NR1H2, CFAP46, HPSE, KAZALD1, CENPVL3, CENPVL2, KLK13, SLC1A2, IGF2BP2, EPHB4, KDM5C, SYTL3, LRRC14,
AMACR, FANCD2, RECQL4, NFKBIA, ECD, GATC, TRIAP1, RBM6, RBM4B, ZC3H12B, ATM, LMF1, HYCC1, ZFYVE27, MRPL15, ZSWIM9, TMA7, TMEM217, TMEM217B, E4F1, ENTREP2, ZNF554, ELOVL5, SEC61A2, CLIC4,
CELF6, DBNDD2, TBC1D2B, CCDC15, TOR1B, AFG3L2, EMC8, ABCA3, PRTG, MED20, CDK5RAP2, PMEPA1, TMED2, BMP8B, TRIM27, RAB5A, DCLK3, EFHB, SLC9A7, THSD8, OR5C1, ELOF1, DDTL, DOC2A, EHMT1,
RPL18, PRH1, TAS2R14, NECTIN4, M1AP, SIN3B, KCNA7, KLF2, CTPS2, PSPC1, NDUFA13, GGT1, DBNDD1, SETD5, UFC1, LUC7L3, RAD54L2, EGR4, SLC15A4, CCND2, ZNF329, TGM7, ZNF154, CHST12, CRYBG3,
CARS2, TSPYL6, AKR7A3, ZNF260, BCL2L10, SNX13, TMEM65, ACP4, ZNF699, PLIN3, BACH2, USP6, GPLD1, ADAMTSL3, PIGO, WDHD1, MCMBP, ALK, TSPAN17, ZNF497, FXN, TYMS, PGAM5, FEZ2, UQCR11,
GBE1, ODR4, MCAT, CD36, ZMYM5, SPMIP4, CAPN15, IGSF1, CCDC83, DACT1, SORL1, RTL8A, GTF2H5, COMTD1, CCNL2, SPRYD4, GJD3, OR51S1, PHLDA2, SERHL2, SPIDR, EEF1D, ING3, IL17C, CCM2,
ATP8B1, DUOX1, LRRC34, EDRF1, PIMREG, THOC7, GAST, FIBP, CERT1, RGPD1, NKX6-3, MYO1A, ZNF644, TELO2, TOMM7, CACHD1, ZNF32, NAGS, ABCF3, DUSP16, TP53I11, LZIC, NMNAT1, TSC22D1, AACS,
ARHGAP9, PLBD2, COQ10A, TBC1D10C, SLC30A5, EFCAB14, VPS37A, FRY, CNBD2, PLAU, JMJD8, BEST2, SMPD2, FAM20B, SPIN3, NME6, AKAP1, FOXD2, GPER1, RETREG1, SLC52A2, RGL3, DHCR7, SOBP, NRP1,
FRMD8, CARM1, SETD2, SHC2, PLIN4, SRCAP, CHRM4, VDAC1, STUM, PKN1, USP36, ENOX1, MCTP1, TMEM200C, NAA30, FNDC1, HERC3, CNKSR3, NGFR, TMEM179, AK8, DCTD, FZD4, STUB1, ZNF385B,
PCOLCE2, TRANK1, PPP2R3C, HEXIM1, YDJC, RNF170, ARL2, HOOK3, TRAPPC2L, PHETA1, USF3, CUEDC1, BTG2, IRX2, ORAI1, ZNF723, ACAP2, GTF2A1, HAUS2, KCNT1, RANGRF, JPT2, ZC3H12C, ARHGAP40, CASC3,
ATG4B, THAP4, PPIL6, TCOF1, EIF3K, SHKBP1, PNPO, TARS2, SLC30A9, MAGEF1, FBXL6, HIGD2B, ESCO1, BBS4, ZNF579, MAP4K2, OGT, KRTAP10-11, ADCY8, ABCB9, RNFT2, SPRING1, ITGA8, TUBA1B, GIT2,
CFAP251, RAB39B, DACT2, ATP8A1, MAJIN, B3GAT3, PMF1-BGLAP, UBAP2, TMED7-TICAM2, CHEK2, MIER2, ZNF747, RPL6, OPRK1, DICER1, HRURF, CRYGD, C5, CHRFAM7A, TLL2, NUB1, SOCS4, TONSL, KDM6A, ARID4B,
ETNPPL, BOLL, SRPK1, NUPR2, NDUFA6, MUL1, S100A13, FBXO5, SP2, EXOC2, GCLM, CHD3, TMEM132E, CCDC110, MRPL30, SND1, DLG5, RPL30, LRRC26, MRPL12, TXNDC16, PPARD, CARD16, CYFIP1, SOCS1,
OLFML2A, C2CD4B, NUP62, TMEM35B, ATP6V1H, HINT2, CPTP, INTS11, MAMDC4, CHCHD4, RPGRIP1L, PLXNC1, SEPTIN5, JAG2, FAM217B, ANKS1B, KIF21A, SLIT2, PRDM16, AGFG1, PDS5A, TMEM171, MAGEC2, CACNA2D1, FBXO39,
TRIM14, ARHGAP45, SEPTIN1, BRD7, PRKCSH, TMEM9B, ARRB2, CNFN, GADD45GIP1, SPATA6, GDPGP1, H6PD, P2RX1, TSNAX, NFIX, CHMP4B, TEAD3, MMP12, SLC29A2, RNF7, RPL18A, AP5B1, SCN9A, ITM2C, MYCBPAP,
CEP152, PCDH12, ENTPD7, POPDC1, PRRT2, GLP1R, AGAP1, IFT70A, DDI2, ZNF337, CUEDC2, EFNA5, TAOK2, ACTL9, SBNO2, KRTAP20-2, ZNF726, FAM131B, ADAMTS2, MTERF4, TFAP4, CPNE1, SLPI, RASA3, ESYT2,
SCMH1, CC2D1B, CCN2, KRTAP10-10, BHLHE23, LBHD2, KRIT1, TMEM132D, NALCN, TIRAP, PPP2R5E, NUBP2, EMC7, PGBD4, NEMP2, LGI4, LHFPL7, DEFB136, SMARCA4, CHTOP, SPDYE18, PEMT, SP5, FOXF2, ZNF704,
NPDC1, SMIM7, CD99, CCDC112, CENPS-CORT, NUFIP2, CT47C1, ZFPM1, CAMK2G, GAS2, RILPL1, IL20RA, CYP2R1, SPG7, ANKRD11, MCUR1, DNAAF2, ARSD, SIAH2, GPX7, TCF7L2, ITSN1, MAFB, USHBP1, PPP2R2D,
TTLL13, PXDNL, FOSL2, IRX3, VPS16, CDC42EP4, RDX, PRC1, JDP2, FMN1, PITPNM2, POU6F1, SOWAHC, IRF2BP1, MAP3K3, KLHL32, RTN1, ROGDI, LPCAT3, TRABD2B, COIL, MYCL, TMTC4, TMEM271, USP24,
PIK3C3, PDE4C, AGA-DT, IRF2BP2, ZMAT3, PHF3, TACSTD2, UCMA, CABLES2, NHP2, RBM38, GIGYF1, HMX1, HNRNPA3, RSBN1, CLTRN, NRARP, IRX1, SESN1, HMGA1, CCSER2, CEP57L1, SH3D19, STYX, P4HB,
PIKFYVE, MEOX2, SOX1, LSM4, SF3B6, CCDC97, FAM163B, KATNAL1, RABIF, ZCCHC2, KRTAP10-1, NDFIP1, DTNB, LIMD2, CRY1, NTHL1, EEFSEC, PRICKLE4, A1BG, BPHL, FHIP1A, OR10W1, PDE8A, PPFIA3, LPIN2,
KLF1, AK1, MATN4, SLC6A6, CKAP2L, PLEKHS1, EHBP1L1, QARS1, COQ10B, CDK16, FANCA, EPS15, IDH2, SCARF1, PIANP, SMIM8, B4GALNT1, HMGB2, ZNF618, MSANTD2, HNRNPF, CRLF2, RGS22, PHF7, PXK,
DMBX1, IFT122, KRT83, OSTM1, CDK18, HGSNAT, ZNF761, DDX19B, AARS1, ATP10D, WDR24, CRYGC, PDLIM7, MCTS1, TMEM45B, COMMD3-BMI1, AVPI1, ETF1, SUV39H1, TMEM234, CDKL5, IER5, PP2D1, CCKBR, CBX2,
CCDC154, LSMEM1, SLC6A4, B3GAT2, C1QL2, TPST1, ARPC4-TTLL3, SPINT2, DNAAF3, AGXT, LRRC37A3, CPT1C, IRGQ, ZNF543, PRSS57, SENP1, GOT2, GPR153, IKZF2, LGALS3, OPN1LW, LHFPL6, C1QTNF5, KRT73, SPATA12,
EVX2, STK4, UBXN2A, XRCC1, MYO1F, SLC2A1, NBPF14, SERPINE1, ZDHHC13, MLKL, TWIST2, FOXQ1, SLC7A5, BRD3, EMID1, SRRM5, MARCHF3, PLEKHA6, LINC02762, ZNF677, SMCR8, H2BW1, NOC2L, DDX6, RMI1,
ENSA, GDI2, FOXRED1, ZNF668, SRPRA, TTC17, MRPL48, CSNK2A2, ATP5PD, USP37, LRRC32, KCNH4, ZFP37, SLC35A3, TOR1AIP2, HCFC1, GATD3, DND1, SCT, PPP1R12B, LYPD6, GPR26, DIP2B, CCT6A, TANGO6,
TSR2, GART, SON, N4BP2L2, MUTYH, TYW2, RPS13, ETAA1, GFER, EXOSC6, TAB1, BRD4, SURF6, DENND6B, ARC, PLPP6, ZIM2, WDR43, UQCR10, PEG3, SRSF1, IZUMO2, MAML1, PPIL1, CSP2,
BLCAP, POFUT4, ANK1, NOM1, ACAA2, C2CD5, SPEM2, NDUFS8, HIGD2A, KBTBD7, NFX1, RCAN1, ZFAT, RPL39, CPPED1, PMPCA, ENTR1, PEDS1, ATP6AP1, TOB2, ENTHD1, SSU72L2, SSU72L1, SSU72L4, ASH2L,
COX10, BLTP3A, NCOA3, RNF38, SCAF4, NGRN, KLHL13, WDR7, NUS1, KLHL26, F8A1, VPS11, ABCC8, F8A2, RNF208, KIAA0319L, BARD1, MEX3D, LRP8, RASD1, RRM1, CEP250, CCNI, TMEM184B, TTLL7,
OLIG3, ZSWIM6, CLSTN1, PTRHD1, GET4, UBE2S, TLE7, BEX3, GDE1, LRRIQ3, NDC1, KIAA1143, HECTD4, PTGES3L, PNMA5, FPGT, FPGT-TNNI3K, SWSAP1, TMED5, RAB22A, LDLR, SMYD5, CDC50B, CGGBP1, FNDC3B,
RBMY1F, RBMY1E, CFL2, RAET1L, MRPL1, CFAP119, MAPK8IP2, MCPH1, MED14, EFNA3, DPF1, SF3A1, USP48, NDUFAF8, RNASE12, SEPTIN4, GNMT, PSMD1, TMX2, ANXA2R, RAB13, NDUFS4, ZNF773, RING1, ALDH9A1,
ZNF609, SNAPIN, FAM8A1, REEP5, WDR33, KCNQ2, NCOA5, CFAP69, IPO9, LGI2, KPTN, TRIP4, ECT2, NHSL1, GDF6, HNRNPLL, GMCL1, PCLAF, NF1, SRSF4, GPR68, ALKBH1, SLIRP, HNRNPU, EIF3A,
SDC3, CT45A5, TMEM131, FBXW11, FBXO28, FAM120A, APPBP2, KARS1, DNAJC3, RPAP2, GLMN, ZSWIM4, YTHDF1, CCNA2, RIOK2, TCFL5, NDUFA9, KDM3B, AKAP3, FAM76A, SKIL, COX19, CCNF, ABCA2, HMGCLL1,
RUNX3, UBXN2B, MRPL58, XRRA1, PLAA, LMTK2, AGBL2, EIF2S2, SLC35G4, SPCS2, SVBP, MXRA7, CHKB, TNKS, CD300LG, CNTLN, RABL6, DNAJC27, SLC2A11, NFE2L2, CUL3, POLL, NLRP1, ACSL6, SLC25A35,
RABAC1, SAP30BP, FBXO31, NRAS, RECQL5, OGFR, PLS3, PPP3CB, PSMD11, ZNF624, TIMP2, TMEM221, PPRC1, LARP4B, KIF2C, BSN, BAZ1B, LYRM4, GAS6, RAB32, TMEM40, DNAAF9, SLX1A, SLX1B, TOPORS,
EZR, DCTN6, PPFIBP1, AFTPH, ANKRD28, CCP110, ACVR1B, MRPL19, ZNF813, TLE5, NUDT21, MMADHC, OGFOD1, RNF138, SERINC3, PEF1, PCNP, SEC11A, UBR3, RNF135, ISCU, PARK7, PRRC2B, CEBPZ, GML,
NDUFAF7, TERF1, STC2, ZNF16, HASPIN, HMGXB3, FKBPL, PPIAL4G, TSPYL1, POLR3D, WDFY3, PUM1, UBIAD1, REEP1, MAP2K4, RAPH1, PPP1R7, LRCH3, CDKN2D, COLGALT1, SFT2D3, GTF2F2, NUDT14, VTN, YES1,
GNPDA2, ASAP3, CSNK2A3, ZNF175, COPS3, AMFR, TNFRSF10B, FAF1, MAP3K1, ISOC1, CDKN2C, SYT10, IDH3G, PLLP, CCNT1, ANO9, APBB1, P2RX4, SNRPA, TCP11L1, TRUB2, GPHRA, ARPC5L, RPL35, SERPINB6,
FABP5, IER3IP1, MZT2B, ARL10, OR13C8, SEPSECS, SPICE1, RACK1, FAM228A, ACTR3B, MDM4, GALP, ZNF669, FKBP4, MAP2K5, KRTAP11-1, NRBF2, CFAP157, ORM2, CWC22, MOBP, NUTM1, TNFRSF1B, NOP10, IBA57,
ZDHHC3, MRPS17, SCNN1D, COX7B2, BRD1, KYAT1, MPZ, ORC6, ASB6, LENG1, PTGER3, RPL23A, ACOX1, TEN1, TIMM17B, BCAS3, VRK1, B4GAT1, IFT22, PNPLA7, ZNF687, AGO1, SLC22A17, MTO1, KREMEN1,
MICALL2, YTHDC2, ZNF585A, CGAS, DDX25, KCNA6, PUS3, KIF26A, CDKAL1, TXNRD3, NCAPH2, ATP6V1B2, PGM2L1, EIF3E, EMC2, TTC3, PIGP, FBXL3, CPEB4, CCDC148, PKP4, CRTC1, OTUB1, GABPB2, CDC42SE1,
OGFOD2, MAP3K7, SMIM5, CFAP68, POLR3E, RHBG, TRIM7, DNAH12, POT1, EIF3L, MRGBP, TOMM20, FLOT2, PAX3, SQSTM1, DEPTOR, RTBDN, UBE2D4, URGCP, ZNF891, ZNF10, SHISA6, TPCN1, DRC10, RPUSD3,
ZNF551, ATP7A, DDA1, PGK1, PXMP2, TCEA3, ATP6V0A2, FLVCR2, ABHD8, TMC1, TRIM65, NAP1L1, BLMH, MOSPD3, DVL1, C2CD2, TAPBP, PLPP1, DNAAF11, HUS1, UBE2J1, RFX3, GID8, TIMELESS, CRB2,
ABCB10, SCAMP5, MAP3K8, HES6, MELTF, RNF186, SHLD1, NHERF1, NPR2, SCRT2, NKAIN4, UQCRFS1, ARFGAP1, HPRT1, CBFB, SPHK2, DERL3, HLTF, MRPL23, PERP, TNFRSF10D, ZC4H2, PPP1R9B, NECAB3, TAF11L9,
TAF11L7, TAF11L10, TAF11L8, HBP1, SETD6, SOS2, ZNRF1, RASEF, PYCR1, PRORP, ACSBG2, TMED1, PNMA1, HCN4, THBD, EFHD2, MXD4, NUAK2, ABHD15, MAST2, ATE1, CDPF1, AKAP8L, SLC4A7, RNF157,
TAF8, TMEM178B, VSX1, FOXL2NB, FOXL2, THBS3, TMSB4Y, SECISBP2, KISS1R, FKBP9, GRTP1, ANKRD30A, GABBR2, CAPNS1, SOX8, PYCR2, PDCD6IP, PTCRA, ATAD3B, KANSL1, SLC35G6, ZNF208, TRIM60, TATDN3, NALF2,
SLITRK1, KCTD2, NTPCR, UNC93A, PNCK, TBC1D22B, TAF7L, MED31, ADAD1, TUBGCP4, FNDC4, PICK1, WNT8A, ISG15, KMT5A, SHISAL1, PLXND1, MVK, HLA-DOB, CDH19, PPP1R3F, RANBP17, VPS35L, NMI, ZNF84,
SPOP, PAFAH1B2, EI24, NEDD4, METTL25B, KCTD1, LIPT2, CASP8AP2, FASTK, DCAF15, PSMC4, LTO1, RHBDD3, EPHX4, OR11A1, SPMIP7, CA5B, TYSND1, SPESP1, LRRC8B, NCBP2L, COMMD7, CIMIP1, NENF, EIF5AL1,
LDOC1, ERCC2, NUP133, UPF3A, DHTKD1, TRPV5, UBE2W, KMT2A, TRIM33, N4BP3, SACK1G, FYN, MSRB2, MTFMT, THSD7B, SNUPN, HEY2, IMPACT, RBM19, WDR37, HHLA2, ATAD3A, MAOB, KIF17, TPR,
CSMD2, SPTBN1, DAND5, STARD9, TOP2B, NHLRC3, GOLGA8B, ASPM, NANOS1, RPS27, FFAR2, CBX7, C1QL4, DIP2A, GPS2, FRYL, NRM, SLC8A2, TCF19, PRSS22, LTK, DGKI, SMIM11, CFLAR, VPS51,
AKR1A1, DET1, CATSPERH, ZCCHC3, SERAC1, ALKBH2, POLI, SFXN2, GNAS, RPS4Y2, RFX1, PLXDC2, ERN1, DEFA5, DUSP22, RPF1, MGRN1, KCNK6, SYTL2, KHSRP, CYB5R2, RSPH10B2, FOXJ1, KIF20B, NDN,
GCNT1, DNAJC24, DCDC1, TUG1, NKX1-2, LY6G6C, ATF7, CMBL, KRTAP22-1, ZNF184, CNGA4, HEATR1, A1CF, PDE6G, NEURL2, KHDC4, DEFB1, RAB3GAP1, ATP5F1C, FBL, SCNN1B, RRM2, HYLS1, TNNI1, KIFBP,
SH3BP5, MED12L, OR2W1, TRAPPC4, RPS25, OTC, NOLC1, RPGR, MNT, MAPRE1, ELAPOR1, EXTL2, PRSS21, SLC30A7, FBF1, AQP12A, CD72, LSM14A, OTUD3, SMYD3, GRHL3, DNAJC30, MORC4, BAG4, TCF15,
TRAF7, EFNB2, LSM1, LY6G5C, MTX2, BMP7, PANK3, HDAC10, PIWIL1, LIPT2-AS1, AKR1B10, EMC9, CEACAM1, PHAX, ZNF676, FCHO2, LFNG, BPNT2, HSD17B8, AQR, LILRB2, TMEM38A, ICAM3, PLA2G1B, FMR1NB,
PHF20, KIR3DL3, SMCO2, ZNF572, SPAG9, ERLIN2, ZNF467, RNF25, SMG9, RBP7, GNA11, SETD7, RPRD1A, ZNF189, MRPL50, SLC4A10, MARK2, KLHL18, BARHL2, PTPRN2, DKK1, GPC5, PDE9A, HCRT, PRKCZ,
FANCI, STOX1, AP1S2, MIS18A, STX8, TDRD6, CFAP52, XKRX, CLDND1, LLGL1, WDR27, SAMD4B, MRPL13, WNT9A, CNOT6L, GMFG, KLF14, GLDC, MAP4, TMEM80, SHROOM1, ACACA, ERH, GPR63, SAMD1,
MRPL17, ABHD12B, TADA2A, SMG1, CORO2A, CLCN2, SLC39A9, KMT2C, RCCD1, LRRC37B, LIX1L, SAXO1, RRAGA, EID2, CFAP97, CARNMT1, TENM1, PPP1CC, TBC1D20, GEMIN8, APCDD1, DACH2, POU2F2, SCAMP3, SELENOS,
ZNF615, CLPSL2, PDE4A, RBM20, PPP1R3E, BHLHE22, XPNPEP1, ACTR8, SAMM50, SFTPC, LRRC57, PTPRS, TLE6, ADAMTS17, EIF1AD, B3GALT6, DOCK3, ZNF729, HROB, SPATA18, PARD3, GNG3, PDZD4, TNRC6C, HOXC9,
DUSP7, CDCA2, ESAM, ECHS1, ZNF347, UVRAG, RHPN2, ZMAT1, HABP4, ABITRAM, KCMF1, FNIP2, BRSK1, TXNRD1, APOBEC3D, YJU2B, UFSP2, MAP1S, CALCOCO2, HIPK4, TNPO3, SNU13, CFAP96, SLC16A2, SYCP3,
VTA1, BGN, MCRIP2, NECTIN1, FBXO16, NADSYN1, NUFIP1, MMP1, CCNK, NCS1, SETD3, GCC2, NCOR2, MRPL41, GPALPP1, PRRG1, HS6ST1, DENND10, ALKBH7, MSL1, FOXS1, CRYZL1, EDC4, COL25A1, NDUFC1,
SACK1F, HILPDA, ZC3H7A, LZTS1, GBX2, UXT, ZNF142, RPL7, DERL2, KLHL24, DZIP1L, ATXN2L, MMGT1, MOV10L1, ZCRB1, ZNRF3, PAX7, MIMS1, RNMT, DPY19L1, MRTFA, TYK2, SAR1B, INPPL1, SOAT2,
DYNLT1, DENND5B, MUC6, FAM246A, ELP6, YBEY, CHSY1, UPF1, FNIP1, KLLN, DNAJC1, JUND, ZDHHC15, SERTAD1, ZNF860, MCM3AP, ELOVL4, NUDT4B, MLDHR, PCED1A, XKR6, ATP6V1E2, TESK2, SLC6A11, PSMD7,
PAXBP1, EIF4G2, NAA10, NEK1, FNBP1, ARV1, ARHGAP4, ZNF511-PRAP1, PGR, FOXH1, LRRC38, GEMIN5, BBIP1, NOPCHAP1, RNF175, PCSK5, TAPBPL, NTF3, EPS15L1, ABTB2, TUBB, NPAT, LOXL4, XPO6, ZFP36L1,
MTA3, CACNA1F, RNPS1, DEDD, BNIP2, SAMD14, RBMS1, ZBTB21, WDR62, MED26, USP40, SPTAN1, RTL5, GARIN6, UBE2L5, MARCHF4, ACSS1, KCNE5, ETFA, ACSL1, AFDN, GFOD1, PRICKLE2, CCDC188, ACBD3

Set: YY2
YY2 transcription factor. The protein encoded by this gene is a transcription factor that includes several Kruppel-like zinc fingers in its C-terminal region. It possesses both activation and repression domains, and it can therefore have both positive and negative effects on the transcription of target genes. This gene has an intronless coding region, and it appears to have arisen by retrotransposition of the related YY1 transcription factor gene, which is located on chromosome 14. [provided by RefSeq, May 2010] (NCBI Entrez Gene Database, 404281)
Link: https://ncbi.nlm.nih.gov/gene/404281
